Organism: Homo sapiens
Source: DisGeNET, curated associations
Class: Disease or Syndrome

Associated genes (10):
- EYA1 (EYA transcriptional coactivator and phosphatase 1): score 0.31; CTD; 1 papers
- ARVCF (ARVCF delta catenin family member): score 0.30; ORPHANET; 0 papers
- COMT (catechol-O-methyltransferase): score 0.30; ORPHANET; 0 papers
- GP1BB (glycoprotein Ib platelet subunit beta): score 0.30; ORPHANET; 0 papers
- RREB1 (ras responsive element binding protein 1): score 0.30; ORPHANET; 1 papers
- TBX1 (T-box transcription factor 1): score 0.30; ORPHANET; 1 papers
- HIRA (histone cell cycle regulator): score 0.30; ORPHANET; 1 papers
- UFD1 (ubiquitin recognition factor in ER associated degradation 1): score 0.30; ORPHANET; 0 papers
- SEC24C (SEC24 homolog C, COPII component): score 0.30; ORPHANET; 1 papers
- JMJD1C (jumonji domain containing 1C): score 0.30; ORPHANET; 1 papers

Disease: Asymmetric crying face association
UMLS: C0431406
